Gene group: Adam metalloproteases (ADAM)
Species: Drosophila melanogaster
Database: FlyBase gene groups
Identifier: FBgg0000072
Parent terms: subgroup of Peptidase family m12 (M12); subgroup of Metzincins (MET)

Members (4):
- kuz (kuzbanian)
- Tace (tace)
- Kul (Kuzbanian-like)
- Meltrin (meltrin)
